# DCTN5

Organism: Homo sapiens
Source: Enrichr library BioPlex 2017
Set type: proteins that physically interact with the named protein or belong to its complex
Resource: http://bioplex.hms.harvard.edu/

Genes (14):
- DCTN1 (dynactin subunit 1)
- DEFB127 (defensin beta 127)
- INAVA (innate immunity activator)
- CAPZA2 (capping actin protein of muscle Z-line subunit alpha 2)
- UQCRH (ubiquinol-cytochrome c reductase hinge protein)
- DCTN6 (dynactin subunit 6)
- PDGFD (platelet derived growth factor D)
- MIS18A (MIS18 kinetochore protein A)
- DCTN2 (dynactin subunit 2)
- RIC8A (RIC8 guanine nucleotide exchange factor A)
- KLHL2 (kelch like family member 2)
- CCDC120 (coiled-coil domain containing 120)
- CSPP1 (centrosome and spindle pole associated protein 1)
- ACTR1B (actin related protein 1B)
